Organism: Homo sapiens
Source: miEAA, miRPathDB GO Biological process mature

microRNAs (4):
hsa-miR-130a-3p, hsa-miR-126-3p, hsa-miR-33a-5p, hsa-miR-8053

microRNA set: lipid catabolic process
